Gene set: sun2
Organism: Homo sapiens
Source: Harmonizome dataset GeneRIF Biological Term Annotations
Set type: biological term
Association: gene-biological term associations from literature-supported statements describing functions of genes
Measurement: association by literature curation
Sad1 and UNC84 domain containing 2. SUN1 (MIM 607723) and SUN2 are inner nuclear membrane (INM) proteins that play a major role in nuclear-cytoplasmic connection by formation of a 'bridge' across the nuclear envelope, known as the LINC complex, via interaction with the conserved luminal KASH domain of nesprins (e.g., SYNE1; MIM 608441) located in the outer nuclear membrane (ONM). The LINC complex provides a direct connection between the nuclear lamina and the cytoskeleton, which contributes to nuclear positioning and cellular rigidity (summary by Haque et al., 2010 [PubMed 19933576]).[supplied by OMIM, Nov 2010] (NCBI Entrez Gene Database, 25777)

Genes (6):
LMNA RAB5A SUN1 SUN2 SYNE1 SYNE2
